Organism: Homo sapiens
Source: miEAA, miRTarBase mature

microRNAs (17):
- hsa-miR-1321
- hsa-miR-185-5p
- hsa-miR-25-5p
- hsa-miR-3188
- hsa-miR-335-5p
- hsa-miR-4270
- hsa-miR-4306
- hsa-miR-4441
- hsa-miR-4487
- hsa-miR-4524a-3p
- hsa-miR-4524b-3p
- hsa-miR-4644
- hsa-miR-4730
- hsa-miR-4739
- hsa-miR-4756-5p
- hsa-miR-5739
- hsa-miR-6754-5p

microRNA set: LY6H
